protein-disulfide reductase [NAD(P)H] activity
Escherichia coli K-12, Gene Ontology annotations

Catalysis of the reaction: protein-dithiol + NAD(P)+ = protein-disulfide + NAD(P)H + H+.

Identifier: GO:0047134
Synonyms: protein disulfide reductase (NAD(P)H) activity; protein-disulfide reductase (NAD(P)) activity
Parent terms: is a protein-disulfide reductase activity; is a oxidoreductase activity, acting on a sulfur group of donors, NAD(P) as acceptor
Child terms with annotated genes: thioredoxin-disulfide reductase (NADPH) activity (2)
Aspect: molecular function
Evidence codes: IEA electronic annotation; IMP mutant phenotype

Genes annotated directly (2):
- dsbD (thiol-disulfide exchange protein DsbD): enables, IEA
- trxC (thioredoxin 2): enables, IMP PMID:10644706; IEA

Further genes annotated to more specific terms (2):
- ahpF (alkyl hydroperoxide reductase, AhpF component)
- trxB (thioredoxin reductase)
